Zinc finger, LIM-type
Homo sapiens, Harmonizome dataset InterPro Predicted Protein Domain Annotations

Link: https://www.ebi.ac.uk/interpro/entry/IPR001781
Set type: protein domain
Association: protein-protein domain associations by sequence similarity to domain signatures
Measurement: association by computational motif search

Genes (70):
ABLIM1, ABLIM2, ABLIM3, AJUBA, CRIP1, CRIP2, CRIP3, CSRP1, CSRP2, CSRP3, FBLIM1, FHL1, FHL2, FHL3, FHL5, ISL1, ISL2, LASP1, LDB3, LHX1, LHX2, LHX3, LHX4, LHX5, LHX6,
LHX8, LHX9, LIMA1, LIMCH1, LIMD1, LIMD2, LIMK1, LIMK2, LIMS1, LIMS2, LIMS4, LMCD1, LMO1, LMO2, LMO3, LMO4, LMO7, LMX1A, LMX1B, LPP, LPXN, MICAL1, MICAL2, MICAL3, MICALL1,
MICALL2, NRAP, PDLIM1, PDLIM2, PDLIM3, PDLIM4, PDLIM5, PDLIM7, PRICKLE1, PRICKLE2, PRICKLE3, PRICKLE4, PXN, SCEL, TES, TGFB1I1, TRIP6, WTIP, ZNF185, ZYX
